# lobula plate intrinsic neuron LPi4-3

Organism: Drosophila melanogaster
Source: Alliance of Genome Resources curated wild-type expression

A lobula plate intrinsic neuron whose cell body is on the ventral region of the cell body rind of the lobula plate (Mauss et al., 2015). The primary neurite is short, terminating in lobula plate layers 3 and 4 (Mauss et al., 2015). It has presynaptic terminals in layer 3 and postsynaptic ones in layer 4 (Mauss et al., 2015). It receives most of its input from T4d and T5d neurons (Shinomiya et al., 2022). It is a glutamatergic neuron (Mauss et al., 2015). There are around 30 of these cells per hemisphere (Nern et al., 2025).

Genes expressed here (1):
- VGlut (Vesicular glutamate transporter): (adult stage, immunohistochemistry) PMID:30267688

Identifier: FBbt:00111288
Synonyms: CB3826; LPi11; LPi4-3; LPi43
Parent terms: is a adult optic lobe neuron; is a lobula plate intrinsic neuron; is a adult glutamatergic neuron
